Factor: ZSCAN26 (zinc finger and SCAN domain containing 26)
Species: Homo sapiens
Database: GTRD 20.06
Method: at least one ChIP-seq meta-cluster of the factor in the promoter, -1000 to +100 bp from the transcription start site

Bound genes (5):
CITED1 INPPL1 LYPD1 RAB1A RUVBL1
